Organism: Caenorhabditis elegans
Source: Gene Ontology annotations
Aspect: biological process
Evidence codes: IMP mutant phenotype

Genes annotated directly (6):
- syx-4 (Putative syntaxin-4): involved in, IMP PMID:18765566
- mat-1 (Cell division cycle protein 27 homolog): involved in, IMP PMID:17913784
- sep-1 (Separin homolog sep-1): involved in, IMP PMID:17913784; IMP PMID:21878498
- ify-1 (Securin-like protein): involved in, IMP PMID:17913784
- rab-11.1 (Ras-related protein rab-11.1): involved in, IMP PMID:18765566
- rab-6.1 (Ras-related protein rab-6.1): involved in, IMP PMID:22992455

GO term: cortical granule exocytosis
The process of secretion by a cell that results in the release of intracellular molecules contained within a cortical granule by fusion of the vesicle with the plasma membrane of a cell. A cortical granule is a specialized secretory vesicle that is released during egg activation that changes the surface of the egg to prevent polyspermy.
Identifier: GO:0060471
Parent terms: is a calcium-ion regulated exocytosis; part of prevention of polyspermy
